Phenotype: abnormal eosinophil morphology
Species: Mus musculus
Database: Mouse Genome Informatics, Mammalian Phenotype annotations of single-gene genotypes
Description: any structural anomaly of the immature or mature forms of a granular leukocyte with a nucleus that usually has two lobes connected by one or more slender threads of chromatin, and cytoplasm containing coarse, round granules that are uniform in size and which can be stained by the dye eosin and is involved in clearance of parasitic infections and in allergic reactions
Identifier: MP:0005061
Synonyms: abnormal eosinocyte morphology; abnormal eosinophilic leucocyte morphology; abnormal eosinophilic leukocyte morphology; eosinophil structural abnormalities
Parent terms: is a abnormal myeloblast morphology/development; is a abnormal granulocyte morphology
Child terms with annotated genes: abnormal eosinophil differentiation (2); abnormal eosinophil cell number (235)

Genes whose perturbation gives this phenotype (6):
- Cst7 (cystatin F (leukocystatin)): Cst7<tm1.2Arte>/Cst7<tm1.2Arte> PMID:27067058
- Prg2 (proteoglycan 2, bone marrow): Prg2<tm1Nal>/Prg2<tm1Nal> PMID:11067904
- Lyst (lysosomal trafficking regulator): Lyst<bg>/Lyst<bg> PMID:5590154
- Epx (eosinophil peroxidase): Epx<tm1Nal>/Epx<tm1Nal> PMID:11466391
- Lbr (lamin B receptor): Lbr<ic-J>/Lbr<ic-J> PMID:12490533
- Ikzf1 (IKAROS family zinc finger 1): Ikzf1<tm1Kge>/Ikzf1<tm1Kge> PMID:7923373

Further genes annotated to more specific terms (234):
3425401B19Rik, 4930444P10Rik, Aars2, Abcb1a, Abcc5, Abcg1, Abhd10, Acer1, Acsm1, Acvr2a, Adamts16, Adgb, Adss2, Alg1, Ang, Apbb1ip, Arhgef5, Asah1, Ash1l, Atp5mg, Atp7b, Auh, Babam1, Bach2, Bcl6,
Bean1, Bhlhe41, Blnk, Bmal1, Bnip1, Bod1, Bok, Brix1, Btg1, C1ql3, C3ar1, C5ar2, Ca6, Ccdc198, Ccl11, Ccr2, Ccr3, Ccr4, Cd1, Cd209b, Cd300a, Cd34, Cd74, Cdc42ep5, Cebpe,
Cimip2b, Cish, Clcn1, Clic5, Clock, Cog6, Col17a1, Csf2rb, Csf3, Ctse, Ctu2, Cxcr2, Cyth2, Dach2, Dazap1, Dlgap2, Dnal1, Eddm3b, Elfn2, Elmod1, Emc4, Ep300, Fancl, Fas, Fbxl18,
Fbxl19, Fbxo28, Fbxo9, Fbxw8, Fcer1a, Fech, Foxn1, Foxp3, Fut4, Fzd1, Fzd9, Gadd45a, Galnt1, Galr1, Gata1, Gigyf2, Gnai2, Gnao1, Has1, Hck, Hectd1, Herc1, Herc4, Herc6, Hnrnpd,
Hpse, Icam1, Ifi44, Il13, Il13ra1, Il17b, Il17rb, Il1r1, Il1rl1, Il21r, Il25, Il33, Il4, Il4ra, Il5, Il5ra, Irag1, Itch, Itgal, Itgam, Itgb2, Itgb7, Kcnip1, Kdm1a, Kif5c,
Kiss1r, Klhdc7b, Kras, Krt33b, Lair1, Lat, Lbp, Lepr, Lgals3, Lif, Lpin3, Lratd2, Lrrk1, Lta, Ltb4r1, Lyn, Macroh2a1, Man2b2, Map3k14, Mapkapk2, Marchf8, Mex3b, Mif, Mir142, Mki67,
Mmp9, Morrbid, Ms4a4a, Msn, Myb, Ncam2, Ncoa5, Nedd1, Nexmif, Nfatc2ip, Nkg7, Nlgn3, Nos2, Nos3, Npsr1, Nsg1, Otud6a, Pan2, Pebp1, Pfkfb2, Pik3cg, Pla2g10, Pla2g5, Plaat5, Plekhf2,
Ppp2r1b, Prkab2, Prkdc, Ptgdr2, Rab19, Rag1, Rap1gap, Rasal3, Rel, Relb, Rgs4, Riox2, Rnf168, Rnf19b, Rnf208, Rtraf, Saxo1, Selp, Selplg, Setx, Sgce, Sharpin, Siglecf, Sik3, Slc35c1,
Slc3a1, Smc5, Socs1, Spata2, Spns3, Spred1, Stat1, Tbk1, Tcim, Tcra-J, Thbs1, Timd2, Tm7sf2, Tmem150b, Tmem219, Tmub2, Tnfrsf1a, Tomm5, Tpcn2, Tph2, Trappc8, Treh, Trib1, Tyro3, Ube2j2,
Usp16, Wac, Wfdc2, Zc3hav1l, Zfp35, Zfp474, Zfp595, Zftraf1, Zswim1
